POU2F2 (POU class 2 homeobox 2)
Homo sapiens, ChEA3 tissue library, adipose

Content: genes co-expressed with the factor in samples of this tissue

Co-expressed genes (300):
GDNF, CSF2, MMP10, IL24, IL1A, CXCL1, CSF3, NKAIN1, ACOD1, WTAPP1, MMP3, SERPINB2, IL1B, CXCL6, MMP1, SERPINB4, FGF19, CXCL3, TFPI2, CXCL5, SERPINA9, ADORA2A, IL6, COXFA4L3, PTGS2,
LCE3D, PLAU, ZNF280A, LPXN, IL11, EREG, RP11-404P21.8, LIF, CDCP1, CXCL8, CES5A, CD274, AC073135.3, NRG1, CALCA, ZIC2, GPR68, TAGLN3, SH2D5, E2F7, B3GALNT2P1, EPHB1, LRRC15, INHBA, HMGA2,
TMEM132A, FOXQ1, CCL7, SERPINB8, CEACAMP9, LCE2A, IER3, RPSAP44, COL10A1, STC1, MFSD2B, CAMK1G, UCN2, DCLK3, SCG5, RP11-312J18.5, SLC16A6, PDCD1LG2, CHRNA9, SPRR2D, PHLDA1, HSPE1P3, WNT7B, AC098614.2, TAC1,
IL36G, HAS2, BEX1, FGF2, IL12A, FDX1P1, RND3, ATP2B1, PLEK2, PSME2, GDF15, STYK1, NEFM, IVL, PMAIP1, HMSD, TMEM233, FOSL1, GALNT6, GS1-184P14.2, IL36RN, NHLH2, PID1, RAB39B, VEGFC,
PFKFB4, BDKRB1, NAMPTP1, TRIM36, NR0B1, PDCL3P3, AMPD3, EVA1A, COL7A1, RP11-3J10.7, SNRPFP1, RANP1, HSPH1, LIMK1, OLIG2, ARSI, FRG2FP, AIM2, RP11-82H13.2, PLEKHN1, PPP1R18, ACP7, C6orf58, NT5E, PTPRR,
SACK1G, CLGN, LRRC17, SMS, WNT5A, RPLP0P2, BEX2, KB-1396H2.2, AC007919.18, RRAD, ADTRP, ZNF296, TAFA3, MFSD2A, GPR3, RIPK2, SPDL1, ATP13A3, MAPK13, CNIH3, PF4V1, ADAM19, TXNP5, CCDC184, QPCT,
HMGA1P1, MICAL2, PSME2P2, HERC6, TSGA10IP, PNLIPRP3, AC009237.17, AC009238.7, PDIA3, PSMD2, HKDC1, HSP90B1, NAMPTP3, SINHCAF, MMP12, SERPINB7, HSPA5, RGMB, PPIAP9, TGFA, EHF, AFP, RAI14, SEMA7A, DOCK10,
PLAUR, HNRNPC, HDGF, FHOD3, AC008522.1, ACTR3, AD000091.3, SLC35F2, CNOT6LP1, RP4-641G12.4, SAMD9, IL36B, RAB27B, HSP90AA6P, ENO2, RELL2, CXCL2, ITGA2, TOP1, GFPT2, ELFN2, SPHK1, RAC2, SPRED3, PFKP,
SPOCD1, HDAC2, CKAP2L, UBE2SP1, LTK, TNFRSF12A, SLC43A3, VSTM2B, PIK3CD, PPP4R4, ASB2, SH2B3, DNAJB5, TIMCCP1, ASPHD1, CTPS1, WTAP, C1orf94, RP11-432N13.2, CH17-12M21.1, ANPEP, USB1, UXS1, PTP4A1, ELF4,
SLC10A4, TMA16P1, KRTAP2-3, AP000936.1, FTH1, ISG15, CSK, LIMS4, ARF6, RAB3B, TSHZ3, SLC39A14, RIN3, FIBCD1, NOLC1, SLC17A9, RP11-529A4.4, TPM3, OAS2, PDLIM4, SNRPEP4, COX6A1P2, NUAK2, MSANTD3, FTH1P15,
CEACAMP7, AC007163.1, MMP14, NUDCD1, MAFG, RP5-1009N12.1, SLC7A1, TPBG, RPL24P7, MICB, CTD-2014B16.2, DTX3L, PLOD2, HMGB1P20, MARCHF4, ORAI1, TRIM60P14, PRSS21, CDK17, TMEM158, KRT33B, MANF, IL4I1, PERM1, LYAR,
EIF4A2P1, EXT1, CTD-3214H19.4, RHEBL1, RIGI, SERTAD2, MX1, HNRNPAB, P2RX5, BRSK1, COL22A1, KRTAP1-5, TMEM132B, DNAH5, SERPINE1, STEAP1B, RP11-134K13.2, STAT1, HNRNPA1P52, PIP5K1A, ABTB2, EDEM1, RCAN1, HMGN2P17, DAXX
